histone H2A ubiquitination (GO:0033522)
Homo sapiens, miEAA, GO Annotations indirect mature

microRNAs (115):
- hsa-miR-6513-5p
- hsa-miR-3913-5p
- hsa-miR-887-5p
- hsa-miR-3122
- hsa-miR-548at-5p
- hsa-miR-769-5p
- hsa-miR-518a-5p
- hsa-miR-942-3p
- hsa-miR-6864-3p
- hsa-miR-6811-3p
- hsa-miR-7106-5p
- hsa-miR-6506-5p
- hsa-miR-7110-3p
- hsa-miR-6866-5p
- hsa-miR-141-5p
- hsa-miR-6747-3p
- hsa-miR-877-5p
- hsa-miR-6893-5p
- hsa-miR-107
- hsa-miR-5580-3p
- hsa-miR-5700
- hsa-miR-26a-5p
- hsa-miR-4763-5p
- hsa-miR-6779-5p
- hsa-miR-376b-3p
- hsa-miR-527
- hsa-miR-149-3p
- hsa-miR-19b-3p
- hsa-miR-377-3p
- hsa-miR-335-5p
- hsa-miR-4438
- hsa-miR-4504
- hsa-let-7b-5p
- hsa-miR-2681-5p
- hsa-miR-1825
- hsa-miR-5089-5p
- hsa-miR-4773
- hsa-miR-7977
- hsa-miR-376a-5p
- hsa-miR-1827
- hsa-miR-942-5p
- hsa-miR-6883-5p
- hsa-miR-4310
- hsa-miR-520f-5p
- hsa-miR-19a-3p
- hsa-miR-548s
- hsa-miR-30b-3p
- hsa-miR-4728-5p
- hsa-miR-3926
- hsa-miR-6799-5p
- hsa-miR-30c-2-3p
- hsa-miR-6079
- hsa-miR-8061
- hsa-miR-1251-3p
- hsa-miR-3689a-3p
- hsa-miR-6849-3p
- hsa-miR-6788-5p
- hsa-miR-4768-5p
- hsa-miR-4722-3p
- hsa-miR-6778-3p
- hsa-miR-3672
- hsa-miR-4715-3p
- hsa-miR-6780a-5p
- hsa-miR-5000-5p
- hsa-miR-4703-5p
- hsa-miR-744-5p
- hsa-miR-6804-3p
- hsa-miR-376a-3p
- hsa-miR-6504-3p
- hsa-miR-940
- hsa-miR-4269
- hsa-miR-144-3p
- hsa-miR-520d-5p
- hsa-miR-450a-1-3p
- hsa-miR-7157-5p
- hsa-miR-3190-5p
- hsa-miR-4760-5p
- hsa-miR-4786-5p
- hsa-miR-103a-3p
- hsa-miR-4744
- hsa-miR-520f-3p
- hsa-miR-3942-5p
- hsa-miR-4726-3p
- hsa-miR-1226-3p
- hsa-miR-4802-3p
- hsa-miR-524-5p
- hsa-miR-4524a-3p
- hsa-miR-6817-3p
- hsa-miR-6785-5p
- hsa-miR-921
- hsa-miR-3689c
- hsa-miR-4740-3p
- hsa-miR-619-5p
- hsa-miR-214-5p
- hsa-miR-1273h-5p
- hsa-miR-6727-3p
- hsa-miR-302c-3p
- hsa-miR-6514-3p
- hsa-miR-1228-3p
- hsa-miR-491-3p
- hsa-miR-6833-3p
- hsa-miR-3689b-3p
- hsa-miR-101-3p
- hsa-miR-30c-1-3p
- hsa-miR-6715b-5p
- hsa-miR-6808-5p
- hsa-miR-7-5p
- hsa-miR-4509
- hsa-miR-338-3p
- hsa-miR-6873-3p
- hsa-miR-3174
- hsa-miR-7151-3p
- hsa-miR-1303
- hsa-miR-4666a-5p
- hsa-miR-6089
